Organism: Homo sapiens
Source: miEAA, miRTarBase mature

microRNAs (33):
hsa-miR-92a-3p, hsa-miR-92b-5p, hsa-miR-593-3p, hsa-miR-6777-3p, hsa-miR-376a-3p, hsa-miR-6867-5p, hsa-miR-5011-5p, hsa-miR-551b-3p, hsa-miR-30a-3p, hsa-miR-223-5p, hsa-miR-503-5p, hsa-miR-590-5p, hsa-miR-766-3p, hsa-miR-29b-3p, hsa-miR-190a-3p, hsa-miR-1226-3p, hsa-miR-326, hsa-miR-4252, hsa-miR-335-3p, hsa-miR-1277-5p, hsa-miR-192-5p, hsa-miR-4711-3p, hsa-miR-508-5p, hsa-miR-376b-3p, hsa-miR-6818-3p,
hsa-miR-500a-3p, hsa-miR-940, hsa-miR-93-3p, hsa-miR-423-3p, hsa-miR-4267, hsa-miR-6895-3p, hsa-miR-767-5p, hsa-miR-574-5p

microRNA set: KIAA1671
